Gene set: Triacylglyceride Synthesis(Mus musculus)
Species: Mus musculus (genes given as human orthologs)
Database: Harmonizome dataset WikiPathways Pathways
Link: http://www.wikipathways.org/instance/WP386_r77423
Set type: pathway

Genes (21):
- AGPAT1 (1-acylglycerol-3-phosphate O-acyltransferase 1)
- AGPAT2 (1-acylglycerol-3-phosphate O-acyltransferase 2)
- AGPAT3 (1-acylglycerol-3-phosphate O-acyltransferase 3)
- AGPAT4 (1-acylglycerol-3-phosphate O-acyltransferase 4)
- AGPAT5 (1-acylglycerol-3-phosphate O-acyltransferase 5)
- AGPS (alkylglycerone phosphate synthase)
- DGAT1 (diacylglycerol O-acyltransferase 1)
- DGAT2 (diacylglycerol O-acyltransferase 2)
- GK2 (glycerol kinase 2)
- GNPAT (glyceronephosphate O-acyltransferase)
- GPAM (glycerol-3-phosphate acyltransferase, mitochondrial)
- GPD1 (glycerol-3-phosphate dehydrogenase 1)
- LIPC (lipase C, hepatic type)
- LIPE (lipase E, hormone sensitive type)
- LIPF (lipase F, gastric type)
- LPL (lipoprotein lipase)
- MOGAT1 (monoacylglycerol O-acyltransferase 1)
- MOGAT2 (monoacylglycerol O-acyltransferase 2)
- PLPP2 (phospholipid phosphatase 2)
- PLPP3 (phospholipid phosphatase 3)
- PNPLA2 (patatin like domain 2, triacylglycerol lipase)
